Phenotype: lagging mitotic chromosomes
Species: Schizosaccharomyces pombe
Database: PomBase single-locus phenotype annotations
Description: A cellular process phenotype observed in the vegetative growth phase of the life cycle in which sister chromatids do not move towards the spindle poles at the same time during mitosis, but instead one or more chromosomes remain distant from the spindle pole after the bulk of the DNA has separated. Mitotic sister chromatid segregation may stop before completing separation of chromosomes, or may eventually be completed.
Identifier: FYPO:0000228
Synonyms: chromosome segregation defects, lagging mitotic chromosomes; lagging chromosomes during vegetative growth; lagging mitotic sister chromatids
Parent terms: is a abnormal mitotic sister chromatid segregation; is a lagging chromosomes
Child terms with annotated genes: lagging mitotic chromosomes, with complete sister chromatid separation (13)

Genes whose perturbation gives this phenotype (79):
- cnp3 (centromere protein): cnp3-T28E (amino_acid_mutation, Not assayed or wild type, microscopy) PMID:29180432; cnp3delta (deletion, microscopy) PMID:19758558
- wip1 (CENP-W family protein Wip1): wip1delta (deletion, microscopy) PMID:21270388
- fas2 (fatty acid synthase alpha subunit Fas2): fas2+ (wild_type, Knockdown, microscopy) PMID:39378339
- ned1 (lipin, phosphatidate phosphatase Ned1): ned1-1 (amino_acid_mutation, Not assayed or wild type, microscopy) PMID:12376568
- rik1 (CLRC ubiquitin ligase complex WD repeat protein Rik1): rik1::LEU2 (disruption, Null, microscopy) PMID:8937982
- mde4 (microtubule-site clamp monopolin complex subunit Mde4): mde4delta (deletion, microscopy) PMID:22264609; mde4delta (deletion, microscopy) PMID:17627824; mde4-12A (amino_acid_mutation, Not assayed or wild type, microscopy) PMID:19523829
- nsk1 (Clp1-interacting, microtubule plus-end binding Nsk1): nsk1-18A (amino_acid_mutation, Not assayed or wild type, microscopy) PMID:22065639
- fta1 (kinetochore protein fta1): fta1-ts (unknown, Not assayed or wild type, microscopy) PMID:19758558
- csi2 (protein Csi2): csi2delta (deletion, microscopy) PMID:25253718
- klp6 (kinesin-8 family plus-end directed microtubule motor Klp6): klp6delta (deletion, microscopy) PMID:31427431; klp6delta (deletion, cell growth assay) PMID:11967147
- rpb2 (DNA-directed RNA polymerase II subunit Rpb2): rpb2-m203 (amino_acid_mutation, Not assayed or wild type, microscopy) PMID:15947136
- cid12 (poly(A) polymerase Cid12): cid12delta (deletion, microscopy) PMID:16738311; cid12-DADA (amino_acid_mutation, Not assayed or wild type, microscopy) PMID:16738311
- prp16 (ATP-dependent RNA helicase Prp16): prp16-2 (partial_amino_acid_deletion, Not assayed or wild type, microscopy) PMID:28231281
- bub3 (mitotic spindle checkpoint WD repeat protein Bub3): bub3delta (deletion, reporter gene assay) PMID:15509783
- sal3 (karyopherin/importin beta family nuclear import signal receptor Sal3): sal3delta (deletion, transcript expression level) PMID:22268381
- klp5 (kinesin-8 family plus-end directed microtubule motor Klp5): klp5-Q582P (amino_acid_mutation, Not assayed or wild type, microscopy) PMID:31427431; klp5delta (deletion, microscopy) PMID:31427431; klp5delta (deletion, cell growth assay) PMID:11967147
- mzt1 (putative mitotic spindle organizing protein Mzt1): mzt1-T27W (amino_acid_mutation, Not assayed or wild type, microscopy) PMID:23885124
- snu4 (ncRNA): prp13-1 (nucleotide_mutation, Not assayed or wild type, microscopy) PMID:20018856
- scm3 (CENP-A histone chaperone Scm3): scm3-106 (amino_acid_mutation, Not assayed or wild type, reporter gene assay) PMID:19217404; sim1- (unknown, Not assayed or wild type, microscopy) PMID:12719471; scm3-15 (amino_acid_mutation, Not assayed or wild type, reporter gene assay) PMID:19217404; 1 more
- sim4 (kinetochore protein sim4): sim4-193 (unknown, Not assayed or wild type, microscopy) PMID:12719471
- acr1 (RNA polymerase I upstream activation factor complex subunit Acr1): acr1-936 (unknown, Not assayed or wild type, microscopy) PMID:18362178
- elf1 (AAA family ATPase Elf1): elf1delta (deletion, microscopy) PMID:29844133
- mis4 (adherin Mis4): mis4-367 (amino_acid_mutation, Not assayed or wild type, microscopy) PMID:31895039; mis4-242 (amino_acid_mutation, Not assayed or wild type, microscopy) PMID:23050226; mis4-450 (amino_acid_mutation, Not assayed or wild type, microscopy) PMID:39916665
- nrm1 (protein nrm1): nrm1delta (deletion, microscopy) PMID:30635289
- hip1 (histone chaperone Hip1): hip1delta (deletion, microscopy) PMID:16428807
- dsh1 (protein dsh1): dsh1delta (deletion, microscopy) PMID:22895252
- csi1 (protein Csi1): csi1-I463N,P464N (amino_acid_mutation, Not assayed or wild type, microscopy) PMID:25057016; csi1delta (deletion, microscopy) PMID:25057016
- ago1 (argonaute): ago1delta (deletion, transcript expression level) PMID:22268381
- ccp1 (CENP-A histone disassembly chaperone Ccp1): ccp1delta (deletion, Other) PMID:27666591
- cbp1 (ARS-binding protein Cbp1): cbp1::ura4 (disruption, Not assayed or wild type, cell growth assay) PMID:10733588
- cul4 (CLRC complex subunit, cullin 4): cul4-1 (fusion_or_chimera, Not assayed or wild type, microscopy) PMID:16127433
- slm9 (histone H3.3-H4 chaperone, HIR complex WD repeat subunit Hip2): slm9delta (deletion, microscopy) PMID:16428807
- clr6 (class 1 histone deacetylase Clr6): clr6-1 (amino_acid_mutation, Not assayed or wild type, cell growth assay) PMID:12526748
- rdp1 (RNA-directed RNA polymerase (RDRC) Rdp1): rdp1-D903A (amino_acid_mutation, Not assayed or wild type, microscopy) PMID:15615848
- mts4 (proteasome regulatory particle base subunit RPN1): mts4-1 (unknown, Not assayed or wild type, microscopy) PMID:28974540
- chp1 (heterochromatin (HP1) family chromodomain protein Chp1): chp1delta (deletion, cell growth assay) PMID:9722643
- hsp104 (heat shock protein Hsp104): hsp104delta (deletion, microscopy) PMID:25543137
- ams2 (GATA-type transcription factor Ams2): ams2::ura4 (disruption, Null, microscopy) PMID:12535531
- hrp1 (CENP-A chaperone, CHD family Hrp1): hrp1delta (deletion, microscopy) PMID:10756203; hrp1delta (deletion, microscopy) PMID:15908586
- eso1 (mitotic cohesin N-acetyltransferase/DNA polymerase eta Eso1 fusion protein): eso1-G799D (amino_acid_mutation, Not assayed or wild type, microscopy) PMID:23050226
- dis1 (TOG/XMAP215 microtubule plus end tracking polymerase Dis1): dis1delta (deletion, microscopy) PMID:31427431; dis1-6A (amino_acid_mutation, Not assayed or wild type, microscopy) PMID:16920624
- ddb1 (protein Ddb1): ddb1delta (deletion, microscopy) PMID:12181326
- mhf2 (FANCM-MHF complex subunit Mhf2): mhf2delta (deletion, microscopy) PMID:36537249
- bir1 (survivin Bir1): bir1-46 (amino_acid_mutation, Not assayed or wild type, cell growth assay) PMID:16199877; cut17-275 (amino_acid_mutation, Not assayed or wild type, cell growth assay) PMID:16199877
- sim3 (CENP-A chaperone, NASP family, Sim3): sim3-143 (amino_acid_mutation, Not assayed or wild type, microscopy) PMID:12719471; sim3-143 (amino_acid_mutation, Not assayed or wild type, microscopy) PMID:18158900; sim3-205 (amino_acid_mutation, Not assayed or wild type, microscopy) PMID:18158900
- dam1 (DASH complex subunit Dam1): dam1delta (deletion, microscopy) PMID:16079915
- psc3 (mitotic cohesin complex non-SMC subunit Psc3): psc3-1T (unknown, Not assayed or wild type, microscopy) PMID:11780129; psc3-407 (amino_acid_mutation, Not assayed or wild type, microscopy) PMID:15507118
- ndc80 (protein Ndc80): ndc80-NH12 (amino_acid_mutation, Not assayed or wild type, microscopy) PMID:25472718; ndc80-NH12 (amino_acid_mutation, Not assayed or wild type, microscopy) PMID:23427262
- clr4 (histone lysine H3-K9 methyltransferase (Suv39) Clr4): clr4delta->clr4+ (other, Not assayed or wild type, microscopy) PMID:19362535; clr4-S5 (unknown, Not assayed or wild type, microscopy) PMID:8937982; clr4delta (deletion, microscopy) PMID:19362535; 2 more
- dbl2 (DNA recombination protein Dbl2): dbl2delta (deletion, microscopy) PMID:27304859
- sgo2 (shugoshin Sgo2): sgo2delta (deletion, Other direct assay) PMID:20929775; sgo2delta (deletion, microscopy) PMID:19965387
- asp1 (inositol hexakisphosphate kinase/inositol pyrophosphate synthase): asp1-D333A (amino_acid_mutation, Not assayed or wild type, microscopy) PMID:27697865
- hrp3 (CHD family chromatin remodeller Hrp3): hrp3delta (deletion, microscopy) PMID:15908586
- pob3 (histone H2A-H2B chaperone, FACT complex subunit Pob3): pob3delta (deletion, microscopy) PMID:17614284
- epe1 (Jmjc domain-containing protein Epe1): epe1delta (deletion, microscopy) PMID:17948055
- bub1 (protein kinase Bub1): bub1delta (deletion, microscopy) PMID:19965387; bub1delta (deletion, microscopy) PMID:22281223; bub1delta (deletion, microscopy) PMID:36537249; 2 more
- pof3 (F-box protein Pof3): pof3delta (deletion, microscopy) PMID:11809834
- mcl1 (DNA polymerase alpha accessory factor Mcl1): cos1-86 (partial_amino_acid_deletion, Not assayed or wild type, microscopy) PMID:18493607; cos1-7 (amino_acid_mutation, Not assayed or wild type, microscopy) PMID:18493607; cos1-17 (amino_acid_mutation, Not assayed or wild type, microscopy) PMID:18493607; 3 more
- hhf1 (histone H4 h4.1): hhf1+ (wild_type, Overexpression, microscopy) PMID:17677001
- ark1 (aurora kinase): ark1-T7 (unknown, Not assayed or wild type, cell growth assay) PMID:20739936
- psf2 (GINS complex subunit Psf2): psf2delta (deletion, microscopy) PMID:16199877
- gtb1 (gamma-tubulin): gtb1-93 (amino_acid_mutation, Not assayed or wild type, cell growth assay) PMID:10749926
- hrk1 (haspin-like kinase Hrk1): hrk1delta (deletion, Other direct assay) PMID:20929775
- alm1 (nucleoporin Alm1): alm1delta (deletion, microscopy) PMID:28974540
- alp7 (kinetochore-associated protein Alp7): alp7delta(307-312) (partial_amino_acid_deletion, Not assayed or wild type, microscopy) PMID:25057016
- dcr1 (dicer): dcr1delta (deletion, cell growth assay) PMID:12482946; dcr1delta (deletion, Other) PMID:35194019; dcr1delta (deletion, microscopy) PMID:28231281
- mph1 (dual-specificity protein kinase Mph1): mph1delta (deletion, microscopy) PMID:22281223; mph1-deltaK (partial_nucleotide_deletion, Not assayed or wild type, microscopy) PMID:22281223
- csm1 (microtubule-site clamp monopolin complex subunit Csm1/Pcs1): csm1delta (deletion, microscopy) PMID:21633354; csm1delta (deletion, microscopy) PMID:19758558; csm1delta (deletion, microscopy) PMID:12689592; 1 more
- yox1 (MBF complex corepressor Yox1): yox1delta (deletion, microscopy) PMID:30635289
- pst1 (Clr6 I prime and Rpd3L histone deacetylase complex subunit Pst1): pst1-1 (partial_amino_acid_deletion, Not assayed or wild type, cell growth assay) PMID:12526748
- hip3 (histone chaperone Hip3): hip3delta (deletion, microscopy) PMID:16428807
- cnd2 (condensin complex non-SMC subunit Cnd2): cnd2-3A (amino_acid_mutation, Not assayed or wild type, microscopy) PMID:21633354
- stc1 (CLRC complex-Argonaute linker protein Stc1): stc1delta (deletion, microscopy) PMID:20211136
- SPOM_SPAC9G1.08C (phospholipase): phi1delta (deletion, microscopy) PMID:40193710
- pds5 (sister chromatid cohesion factor Pds5): pds5delta (deletion, microscopy) PMID:23050226
- dbp7 (ATP-dependent RNA helicase Dbp7): dbp7delta (deletion, Chromatin immunoprecipitation experiment) PMID:42231506
- res2 (MBF transcription factor complex subunit Res2): res2delta (deletion, microscopy) PMID:30635289
- swi6 (heterochromatin (HP1) family chromodomain protein Swi6): swi6::his1 (disruption, Not assayed or wild type, microscopy) PMID:8937982; swi6-115 (amino_acid_mutation, Not assayed or wild type, microscopy) PMID:7660126; swi6delta (deletion, microscopy) PMID:7660126; 3 more
- top2 (DNA topoisomerase II): top2-2A (amino_acid_mutation, Not assayed or wild type, microscopy) PMID:30635402

Further genes annotated to more specific terms (5):
- ask1 (DASH complex subunit Ask1)
- dhc1 (dynein heavy chain, minus-end directed microtubule motor Dhc1)
- dcn1 (neddylation protein Dcn1)
- mad2 (mitotic spindle checkpoint protein Mad2)
- alp13 (Clr6 histone deacetylase complex, chromodomain subunit Alp13/Eaf3)
